Organism: Homo sapiens
Source: ENCORI (starBase), predicted sites supported by Argonaute CLIP-seq

Targets (813):
ZC3H7B, SH3BP4, ATP2B2, POGLUT3, KIF3A, PIK3R2, TP53INP1, MGP, CLSTN1, MKNK2, AP3M2, CD81, KCNK5, GNA11, LRRC8A, UBE2M, KMT2A, AMFR, SOX13, COL27A1, USP22, TMEM127, MED1, MIDN, CRKL,
SELENOW, GNAZ, COL5A1, CKB, NFIC, MICALL1, CALR, L1CAM, ATCAY, FRMD8, CDK6, STK35, SLC7A5, IGF1R, PTBP1, DLGAP4, GRIN1, NUFIP2, TRIM71, SEMA6A, RAVER1, DGKI, RHOBTB3, USP12, NACC1,
ELOVL6, IRS1, MYO1D, ELN, FGFR3, TSPAN14, EMP3, AC011511.4, RPL29, RLIM, SIN3B, ANKFY1, STK11, SNTB2, STXBP1, NUCB1, KLF10, PDCD11, STAT5B, NAV2, CTBP1, POLR1A, PDCD6-AHRR, IGFBP5, MRGBP,
NT5DC2, ARHGAP1, KRABD4, TGIF2, TLN1, NSFL1C, SLC12A2, MEF2D, PTMS, CSNK2A1, TATDN2, ARRB2, BBC3, MYO1E, BRD1, SALL1, ZNF701, ING5, BPTF, EEF1AKMT3, NACC2, PDGFB, UCK1, PTMA, ZNF710,
RTBDN, PTAR1, ATP11A, RCC2, CNOT6L, ELOA, GIGYF1, MLEC, SLC29A4, HCN2, ZNF512B, SLC2A4RG, RGMB, PAPOLA, ENG, PPM1F, SEC14L1, ERO1A, SFN, ETV5, TLE3, TEDC2, S100A16, SMAD3, INTS15,
CACFD1, CNOT12, GFOD1, SNAP23, SIKE1, ERC1, RPS6KB2, PTPN23, FOXK1, C6orf141, CACNG7, BARHL1, PPME1, DDX3X, N4BP1, MEF2A, NIBAN2, FSCN1, CRTC3, IL1B, MOGS, KLF6, WDR5, RPH3A, CTNND1,
WASF2, TMEM109, GLI3, PPP1R9B, KIFC2, DFFA, CMIP, CEP170B, AP000350.4, TAMALIN, RPS6KA3, SFPQ, RABL6, TNRC18, DCUN1D2, RAI1, BCL9L, PHB2, ENTPD6, MAP4, GPR173, TSC22D4, TLX3, CERCAM, XPO6,
METTL24, IP6K1, DOT1L, LINGO1, CEBPB, AKT1S1, VAT1, PRKCSH, PCM1, PRR12, ZNF516, ATL3, MMS22L, DIXDC1, ARFRP1, APLN, PRDM6, TINAGL1, VAMP2, ANGEL2, CNOT4, SINHCAF, CDKN2A, USP14, OLA1,
HSPG2, GGA3, RAB11B, CNKSR2, RPTOR, PHC2, SH3BP2, SLX9, UGGT1, PIM3, FZD8, ILF3, SUSD6, CAMK2N2, NDUFC2, LPP, AP1B1, COTL1, SDE2, AP001931.2, SIM2, MAP2K7, PPTC7, RAB3A, ACO2,
GNAO1, CBARP, MMRN1, JUP, SEC16A, CAMKK2, PSMG3, MRPL12, DYRK1A, SLBP, TMEM259, ADAP1, CITED2, IQSEC1, UNKL, USP5, NECTIN2, ERP29, CDC37, MAPKAPK2, ZNF609, MED24, ZNF587, ATP2A2, IGF2,
SOCS6, AAK1, ONECUT3, CC2D1A, SPPL3, SPRED2, SZRD1, PABIR2, CENPN, ARHGDIA, NEK4, SFXN5, EI24, MDM4, RBMX, BRD4, KCTD12, AGRN, AMPD2, CLCN6, BCL2L12, SNX8, CEBPA, FAM168B, SPOCK2,
TSKU, TOR4A, EPB41L1, ZMYND8, PLEKHB2, DLX1, GAS2L1, SCAF1, TTLL12, SPRY4, EPHA2, UBE2G2, EPB41, LRRC3, NCK2, TIMP2, PI4K2A, KHSRP, ZNF787, RANBP3, AKT2, DAZAP2, FAM222B, SERINC2, CALHM2,
BHLHE41, CCDC127, ZDHHC8, CDH1, NUP43, SS18, AC120057.2, GPC1, PPFIA3, PRSS8, AC007192.1, SESN3, SEPTIN2, PLEKHN1, FLNA, CERS2, PIAS4, CNP, SIK1, ZNF628, PABPN1, NLE1, TXNDC15, EFNA5, SRL,
ATF7, GSK3A, LNPK, FHIP1B, CLPTM1, TNRC6A, CSNK1E, DAZAP1, EHMT1, EEF1A2, SETD1B, PDXP, PITPNM2, ZFPM1, CPSF4, DDIT4, ZBTB7A, MAVS, SLC8A2, TIMM13, TNFAIP1, ASAP1, MAP2K3, PNPLA2, CENPM,
RAI14, TNPO3, TFAP2C, CALY, SIK2, ZFAND3, PLOD3, AC132217.2, STAU1, DPP9, PHETA1, PIP5K1C, S100B, MAD2L2, MPRIP, SOX12, TNRC6B, WDR1, MDM2, UBE4A, SOX11, INO80E, CNN2, SKI, SLC25A1,
LIMK2, HMGA1, ZDHHC12, MTCL2, ANKRD52, ABL1, SLC26A1, NSMF, AIF1L, LDB2, GPX4, EFHD2, SLC6A6, TET3, SMC4, ATP9A, MIGA2, JADE2, DGKD, RBSN, SLC12A7, DOK7, SERTAD2, MAFK, MLLT1,
CDK16, CELSR1, CPT1A, ARLN, PEA15, AC099811.2, MVD, CDK18, GALNT2, ZC3H18, CDK4, ILK, TMBIM1, AGAP3, APOE, DIRAS2, FANCC, GNAI2, ZBTB4, KDELR1, RABAC1, GRK6, TEAD1, CHST15, GRK2,
SPECC1L, MAEA, CENPO, GMEB2, CARHSP1, GYS1, SCYL1, PEX26, RXRA, CARD19, PEG10, USP9X, JUND, ZFHX3, TMEM184B, R3HDM4, TMEM94, CTNND2, CHLSN, RAP1GAP2, OTUB1, SMPD4, NCKAP5L, NDUFC2-KCTD14, EZR,
PTPRS, SLC35E1, CABP1, SNAPC4, CBS, AGFG1, FLT1, TOMM40, ACTMAP, FBXL12, GRIN2D, TMEM132A, MAGI3, TRPV1, SBK1, FZD2, TGFB1, LDLRAD3, TP53I11, RER1, NANOS1, GPR107, IER2, SCAMP4, DDI2,
ADCY9, HOXB8, UBE2V1, TMEM33, TTC21B, SEZ6L2, DGCR2, TBX1, UNK, OGG1, PITPNB, PEDS1-UBE2V1, GTF3C1, ATXN2L, NPTX1, ABCD1, KCNK7, IL11, SIRT2, EXD3, CSK, B4GALT5, ANKRD40, MIDEAS, CRIP2,
PPP1R12C, CYREN, BRI3, PTGES, CTNNA1, ZFP36L1, SYNGR2, BRD3, ZYX, DDA1, ADAR, LMTK3, MNT, ARL8A, HSPB1, CDC14B, ZBTB7B, GABARAP, UBFD1, FBXW7, MSI1, FNBP1, SPATA2L, TMEM184A, PACSIN2,
ATP6V0C, SYNGAP1, SUN2, BSG, PPP5C, STX1A, MYADM, ARHGAP39, PTPRF, RASL10B, PREX1, LRP10, CCDC97, PKN2, NONO, DAB2IP, TMEM59, CRAT, B4GALNT4, TNS4, IGF2BP2, ATL2, AGO1, TBL1X, SLC12A9,
YIPF4, GNB1, NSD3, JOSD1, TSPYL2, ARHGEF18, WWP2, SHPK, HOXC6, TRIM41, AFDN, VPS37B, EPHB4, ZFX, FYTTD1, HOXC11, ENTPD4, LHFPL2, MYL9, LDLR, RNPEPL1, VASP, SMNDC1, CASZ1, NFIX,
RAB35, BCL2L13, KDM2A, G6PD, LIFR, GRB2, PAFAH1B1, TACC3, SRF, MKI67, HIPK2, CYB5R3, ZNF219, GNAQ, DBN1, Z83844.2, FKBP8, BLCAP, SORBS3, NCS1, PTBP3, EIF3F, ABCA3, PHACTR4, PMEPA1,
ZEB1, WDR37, CTSD, MTA1, TNKS, FOXK2, CKMT1B, LRPAP1, TBC1D24, CBX4, RGMA, CELF2, MCL1, CTDSP1, FBXL18, COX19, SLC1A2, COL7A1, MINK1, SUV39H1, RAB22A, DMWD, RNF44, AP2B1, ABLIM1,
FOXP4, RAB5C, SMARCA5, FASN, KIRREL1, TSC1, RELL1, RARG, JUNB, CELF1, RAPGEF5, SYVN1, CD93, TRIM56, PLXND1, KLC2, RNASEK, SLC16A3, SZT2, WNK2, CAPZB, RBM5, H6PD, C1RL, TMEM170A,
POLE3, RTN4R, MTSS2, RHOB, JAM3, PCYT2, MARK2, KCTD5, AC093525.2, ACTN1, HK2, SBF1, PSMF1, KDM5A, ATP8B2, MCM5, UBN1, LRRC14, ENTREP3, RERE, PDLIM2, U2AF2, FGD5, GPSM1, QKI,
CGGBP1, PCSK1N, CAPN15, RANBP9, POFUT1, VCL, GATAD2A, TTYH3, ZNF620, CYTH2, SCD, NXF1, MCAT, SLC10A7, GTSE1, SLC25A22, KLF7, MLXIP, SOBP, AKAP6, H2BC15, ARHGAP35, MIF, NCOR2, R3HDM1,
SPSB3, CMTM7, MGAT4B, TPRN, PRKCD, NCLN, DENND4B, CCDC85C, SLC25A40, UBR4, IER5, RRP1B, KDM6B, USP2, SMCR8, HOXC8, CLCC1, SLITRK1, EMC10, MST1, DRG2, ZNF652, MARCHF6, PPP1R16B, HDAC10,
ATP6V0A1, ATP2C1, MEN1, PWWP3A, MRTFA, REXO1, ZNF703, EFNA2, LPCAT1, RBM14, VHL, ISL2, YY1, UBQLN4, BAX, GRINA, CLUH, ST8SIA3, SELENON, LDLRAP1, CNNM4, KLC1, PPP1R26, SH3GL1, FBXL16,
COL6A2, DLC1, GUCD1, SNRNP200, ARF1, DGKQ, FKBP9, TBC1D9B, BCAM, PDRG1, IL32, INS-IGF2, ZNF618, CLCN7, ADISSP, PPP1R15B, TRIM59, DIDO1, AHRR, ZCCHC24, CYTH1, TMBIM6, SYDE1, CHAF1A, STX16,
PRKAA1, SHANK3, NPTXR, TMEM158, SRPRA, NRARP, SLC6A11, GDF11, PPDPF, PGAP1, TRIO, ZDHHC17, PLXNB2, MAPK8IP3, ZNF385A, IFNLR1, STK17B, PRKDC, STEAP3, TTBK2, ST3GAL2, NT5C3B, CDC42EP4, AGPAT3, IPO9,
THEM6, ZCCHC14, BCR, MXD4, TBC1D16, MLLT6, TMT1B, PCGF3, SPATA33, RAB13, LDOC1, PHF12, LRRC45

microRNA: hsa-miR-663a
